deNEDDylase activity
Xenopus tropicalis, Gene Ontology annotations

An isopeptidase activity that cleaves NEDD8 from a target protein to which it is conjugated.

Identifier: GO:0019784
Synonyms: NEDD8-specific protease activity
Parent terms: is a ubiquitin-like protein peptidase activity
Aspect: molecular function
Evidence codes: IBA biological aspect of ancestor; IEA electronic annotation

Genes annotated directly (1):
- senp8 (SUMO peptidase family member, NEDD8 specific): enables, IEA; IBA
